Organism: Xenopus laevis
Source: Gene Ontology annotations
Aspect: cellular component
Evidence codes: IEA electronic annotation

Genes annotated directly: located in, IEA (4):
- rab30.L (RAB30, member RAS oncogene family L homeolog)
- rab30.S (RAB30, member RAS oncogene family S homeolog)
- rab39b.L (RAB39B, member RAS oncogene family L homeolog)
- rab39b.S (RAB39B, member RAS oncogene family S homeolog)

GO term: autolysosome membrane
A lipid bilayer that surrounds an autolysosome, a single-membrane-bounded vesicle in which endogenous cellular material is degraded.
Identifier: GO:0120281
Parent terms: is a lysosomal membrane; part of autolysosome
